negative regulation of wound healing, spreading of epidermal cells
Bos taurus, Gene Ontology annotations

Any process that stops, prevents or reduces the frequency, rate or extent of wound healing, spreading of epidermal cells.

Identifier: GO:1903690
Synonyms: down regulation of wound healing, spreading of epidermal cells; down-regulation of wound healing, spreading of epidermal cells; downregulation of wound healing, spreading of epidermal cells
Parent terms: is a negative regulation of cell migration; is a negative regulation of wound healing; is a regulation of wound healing, spreading of epidermal cells
Regulates: negatively regulates wound healing, spreading of epidermal cells
Aspect: biological process
Evidence codes: IEA electronic annotation

Genes annotated directly (2):
- FIGNL2 (fidgetin like 2): involved in, IEA
- PHLDB2 (pleckstrin homology like domain family B member 2): involved in, IEA
